# ribosome binding

Organism: Drosophila melanogaster
Source: Gene Ontology annotations
Aspect: molecular function
Evidence codes: IBA biological aspect of ancestor; IDA direct assay; IEA electronic annotation; IPI physical interaction; ISS sequence or structural similarity

Binding to a ribosome.

Genes annotated directly (12):
- bdwf (bedwarfed): enables, IDA PMID:37047316
- CG10565 (uncharacterized protein): enables, IEA; IBA
- clu (clueless): enables, IDA PMID:26834020
- gNacalpha (germinal nascent polypeptide-associated complex alpha subunit): enables, IDA PMID:35778515
- kra (krasavietz): enables, IDA PMID:16870348
- LTV1 (LTV1 ribosome biogenesis factor): enables, IDA PMID:25858587
- Nacalpha (Nascent polypeptide associated complex protein alpha subunit): enables, ISS PMID:35778515
- Rack1 (Receptor of activated protein kinase C 1): enables, IEA; IBA
- RpS21 (Ribosomal protein S21): enables, IPI with sta PMID:10022917
- Sbds (SBDS ribosome maturation factor): enables, ISS
- Srp72 (Signal recognition particle 72): contributes to, IBA
- sta (stubarista): enables, IPI with RpS21 PMID:10022917

Genes annotated directly: enables, IBA (9):
orb, CG5116, orb2, eEF2, eIF2alpha, CG33158, CG12384, CG11414, Sec61alpha

Genes annotated directly: enables, IEA (9):
- waw (waclaw)
- eIF2A (eukaryotic translation initiation factor 2A)
- CG5989 (uncharacterized protein)
- CG1371 (uncharacterized protein)
- CG1354 (uncharacterized protein)
- eEF5 (eukaryotic translation elongation factor 5)
- eIF3k (eukaryotic translation initiation factor 3 subunit k)
- Letm1 (Leucine zipper and EF-hand containing transmembrane protein 1)
- eIF6 (eukaryotic translation initiation factor 6)

Further genes annotated to more specific terms (17):
CG10628, CG13126, CG15916, CG4679, CG4884, CG4957, CG7488, CG9166, Clbn, DENR, eIF1, Ltn1, mIF3, mRRF1, Nmd3, pix, Zfrp8

Identifier: GO:0043022
Parent terms: is a ribonucleoprotein complex binding
Child terms with annotated genes: ribosomal large subunit binding (10); ribosomal small subunit binding (9); mitochondrial ribosome binding (5)
